peptidyl-serine dephosphorylation
Saccharomyces cerevisiae S288C, Gene Ontology annotations

The removal of phosphoric residues from peptidyl-O-phospho-L-serine to form peptidyl-serine.

Identifier: GO:0070262
Parent terms: is a protein dephosphorylation
Aspect: biological process
Evidence codes: IDA direct assay; IMP mutant phenotype

Genes annotated directly (2):
- PTC5 (type 2C protein phosphatase PTC5): involved in, IMP (has input PDA1) PMID:18180296
- PTC7 (type 2C protein phosphatase PTC7): involved in, IMP PMID:28076776

Complexes and other annotated entities (1):
- PPG1-FAR complex: involved in, IDA (part of negative regulation of mitophagy; has input ATG32) PMID:33317697
